Organism: Mus musculus
Source: DIANA-TarBase v9

Targets supported by HITS-CLIP (1):
Gabpb2

microRNA: mmu-miR-301b-5p
